Disease: autosomal dominant cutis laxa 2
Species: Rattus norvegicus
Database: Alliance of Genome Resources disease annotations
Description: An autosomal dominant cutis laxa that has material basis in heterozygous mutation in the FBLN5 gene on chromosome 14q32.
Identifier: DOID:0070136
Synonyms: ADCL2
Parent terms: is a autosomal dominant cutis laxa
Evidence codes: IEA electronic annotation

Associated genes (1):
- Fbln5 (fibulin 5): implicated via orthology, IEA based on FBLN5 (Hsa)
